Organism: Homo sapiens
Source: Harmonizome dataset GO Biological Process Annotations 2023
Set type: biological process
Association: gene-biological process associations from curated gene annotations
Measurement: association by literature curation

Genes (8):
SORD, KHK, ALDOA, ALDOC, KHSRP, FBP1, AKR1B1, ALDOB

Gene list: fructose metabolic process
The chemical reactions and pathways involving fructose, the ketohexose arabino-2-hexulose. Fructose exists in a open chain form or as a ring compound. D-fructose is the sweetest of the sugars and is found free in a large number of fruits and honey. (Gene Ontology, GO_0006000)
Link: http://amigo.geneontology.org/amigo/term/GO_0006000
